Organism: Homo sapiens
Source: Harmonizome dataset CCLE Cell Line Gene Mutation Profiles
Set type: cell line
Association: gene-cell line associations by mutation of gene in cell line
Measurement: gene mutation by hybrid capture sequencing

Genes (139):
- BCAR1 (BCAR1 scaffold protein, Cas family member)
- RPS6KL1 (ribosomal protein S6 kinase like 1)
- LATS2 (large tumor suppressor kinase 2)
- DACH1 (dachshund family transcription factor 1)
- PIK3C2G (phosphatidylinositol-4-phosphate 3-kinase catalytic subunit type 2 gamma)
- ADCK1 (aarF domain containing kinase 1)
- NIPBL (NIPBL cohesin loading factor)
- ITPR2 (inositol 1,4,5-trisphosphate receptor type 2)
- BRCA2 (BRCA2 DNA repair associated)
- NCOA3 (nuclear receptor coactivator 3)
- ADAM17 (ADAM metallopeptidase domain 17)
- C1QTNF12 (C1q and TNF related 12)
- VEGFC (vascular endothelial growth factor C)
- PLCG2 (phospholipase C gamma 2)
- WNK3 (WNK lysine deficient protein kinase 3)
- DGKB (diacylglycerol kinase beta)
- ADAMTSL3 (ADAMTS like 3)
- RPS6KA5 (ribosomal protein S6 kinase A5)
- NFIA (nuclear factor I A)
- CLK2 (CDC like kinase 2)
- MGA (MAX dimerization protein MGA)
- ACVR1 (activin A receptor type 1)
- ROCK2 (Rho associated coiled-coil containing protein kinase 2)
- FGFR3 (fibroblast growth factor receptor 3)
- NR1H2 (nuclear receptor subfamily 1 group H member 2)
- KLK7 (kallikrein related peptidase 7)
- TG (thyroglobulin)
- TIAM1 (TIAM Rac1 associated GEF 1)
- AKAP12 (A-kinase anchoring protein 12)
- AAK1 (AP2 associated kinase 1)
- PDE4DIP (phosphodiesterase 4D interacting protein)
- NCAM1 (neural cell adhesion molecule 1)
- MAP4K3 (mitogen-activated protein kinase kinase kinase kinase 3)
- TP63 (tumor protein p63)
- RALGDS (ral guanine nucleotide dissociation stimulator)
- TRIM37 (tripartite motif containing 37)
- MYT1 (myelin transcription factor 1)
- CLTCL1 (clathrin heavy chain like 1)
- FLI1 (Fli-1 proto-oncogene, ETS transcription factor)
- ING1 (inhibitor of growth family member 1)
- TP73 (tumor protein p73)
- CSMD3 (CUB and Sushi multiple domains 3)
- UBE2O (ubiquitin conjugating enzyme E2 O)
- ACACA (acetyl-CoA carboxylase alpha)
- CXCL10 (C-X-C motif chemokine ligand 10)
- NIN (ninein)
- CTBP2 (C-terminal binding protein 2)
- AFF4 (ALF transcription elongation factor 4)
- TOX (thymocyte selection associated high mobility group box)
- CEP43 (centrosomal protein 43)
- CDH11 (cadherin 11)
- MYH10 (myosin heavy chain 10)
- TSC2 (TSC complex subunit 2)
- AXIN1 (axin 1)
- SLC45A3 (solute carrier family 45 member 3)
- POMK (protein O-mannose kinase)
- FN1 (fibronectin 1)
- ERBB4 (erb-b2 receptor tyrosine kinase 4)
- ERCC4 (ERCC excision repair 4, endonuclease catalytic subunit)
- MYH11 (myosin heavy chain 11)
- TAF15 (TATA-box binding protein associated factor 15)
- LRP1B (LDL receptor related protein 1B)
- HGF (hepatocyte growth factor)
- GUCY2C (guanylate cyclase 2C)
- GRB2 (growth factor receptor bound protein 2)
- CDC42BPA (CDC42 binding protein kinase alpha)
- MAPKAPK3 (MAPK activated protein kinase 3)
- ETV1 (ETS variant transcription factor 1)
- IKZF3 (IKAROS family zinc finger 3)
- GH1 (growth hormone 1)
- ULK1 (unc-51 like autophagy activating kinase 1)
- TFE3 (transcription factor binding to IGHM enhancer 3)
- ABL1 (ABL proto-oncogene 1, non-receptor tyrosine kinase)
- OBSCN (obscurin, cytoskeletal calmodulin and titin-interacting RhoGEF)
- RAPGEF2 (Rap guanine nucleotide exchange factor 2)
- ASTN1 (astrotactin 1)
- TRPS1 (transcriptional repressor GATA binding 1)
- EDN1 (endothelin 1)
- RASGRF1 (Ras protein specific guanine nucleotide releasing factor 1)
- NOTCH4 (notch receptor 4)
- BCL3 (BCL3 transcription coactivator)
- ARID1A (AT-rich interaction domain 1A)
- ASPH (aspartate beta-hydroxylase)
- RECQL4 (RecQ like helicase 4)
- INPP4B (inositol polyphosphate-4-phosphatase type II B)
- TTN (titin)
- VPS13B (vacuolar protein sorting 13 homolog B)
- CDH1 (cadherin 1)
- TRIM28 (tripartite motif containing 28)
- MAML2 (mastermind like transcriptional coactivator 2)
- TPR (translocated promoter region, nuclear basket protein)
- ACVR2A (activin A receptor type 2A)
- ACKR3 (atypical chemokine receptor 3)
- MAP3K1 (mitogen-activated protein kinase kinase kinase 1)
- MECOM (MDS1 and EVI1 complex locus)
- EPHA6 (EPH receptor A6)
- MAML3 (mastermind like transcriptional coactivator 3)
- TBK1 (TANK binding kinase 1)
- DNAH8 (dynein axonemal heavy chain 8)
- EPHA3 (EPH receptor A3)
- KPNA5 (karyopherin subunit alpha 5)
- KRAS (KRas proto-oncogene, GTPase)
- TCEA1 (transcription elongation factor A1)
- SRMS (src-related kinase lacking C-terminal regulatory tyrosine and N-terminal myristylation sites)
- MCF2 (MCF.2 cell line derived transforming sequence)
- GRIA3 (glutamate ionotropic receptor AMPA type subunit 3)
- RANBP17 (RAN binding protein 17)
- RAG1 (recombination activating 1)
- HDAC3 (histone deacetylase 3)
- ILK (integrin linked kinase)
- ADAM28 (ADAM metallopeptidase domain 28)
- FLT4 (fms related receptor tyrosine kinase 4)
- CSPP1 (centrosome and spindle pole associated protein 1)
- STK33 (serine/threonine kinase 33)
- HIF1A (hypoxia inducible factor 1 subunit alpha)
- FGFR1 (fibroblast growth factor receptor 1)
- CHD1 (chromodomain helicase DNA binding protein 1)
- MAPKBP1 (mitogen-activated protein kinase binding protein 1)
- PGGT1B (protein geranylgeranyltransferase type I subunit beta)
- PPP3R2 (protein phosphatase 3 regulatory subunit B, beta)
- COQ8A (coenzyme Q8A)
- MAP3K5 (mitogen-activated protein kinase kinase kinase 5)
- PLD1 (phospholipase D1)
- RUNX1T1 (RUNX1 partner transcriptional co-repressor 1)
- NEDD9 (neural precursor cell expressed, developmentally down-regulated 9)
- HNF1A (HNF1 homeobox A)
- PRKCQ (protein kinase C theta)
- DAXX (death domain associated protein)
- ZAP70 (zeta chain of T cell receptor associated protein kinase 70)
- PRKCA (protein kinase C alpha)
- BTG1 (BTG anti-proliferation factor 1)
- PAX3 (paired box 3)
- BMP2K (BMP2 inducible kinase)
- NLRP3 (NLR family pyrin domain containing 3)
- PRKDC (protein kinase, DNA-activated, catalytic subunit)
- MCM3AP-AS1 (MCM3AP antisense RNA 1)
- CREB3L2 (cAMP responsive element binding protein 3 like 2)
- ITIH6 (inter-alpha-trypsin inhibitor heavy chain family member 6)
- RAC1 (Rac family small GTPase 1)

Gene set: SHP77
